Organism: Candida albicans SC5314
Source: Gene Ontology annotations
Aspect: molecular function
Evidence codes: IBA biological aspect of ancestor; IGI genetic interaction; ISS sequence or structural similarity

Genes annotated directly (1):
- MVD: enables, IGI with SGD:S000005326 PMID:12073030; ISS PMID:12073030; IBA

GO term: diphosphomevalonate decarboxylase activity
Catalysis of the reaction: (R)-5-diphosphomevalonate + ATP = ADP + CO2 + H+ + isopentenyl diphosphate + phosphate.
Identifier: GO:0004163
Parent terms: is a carboxy-lyase activity
